Organism: Homo sapiens
Source: Harmonizome dataset GO Molecular Function Annotations 2015
Set type: molecular function

Genes (569):
AATF, ABCC2, ABI2, ABL1, ACOX1, ACSL3, ACTN1, ACTN2, ACVR2A, ADAM10, ADAM12, ADAM15, ADAM17, ADAM19, ADAM9, ADRB1, AFAP1L2, AIDA, AIP, ALX4, APBA1, APP, AQP2, ARFIP1, ARFIP2,
ARHGAP1, ARHGAP17, ARHGAP27, ARHGAP29, ARHGAP31, ARHGAP5, ARHGAP6, ARHGEF16, ARL1, ARRB2, ASIC3, ATF4, ATN1, ATP1A1, ATRX, AXIN1, AXIN2, BAK1, BASP1, BAX, BCAR1, BCL2, BCL2A1, BCL2L1, BCL2L2,
BHLHE40, BIK, BOK, CABP1, CABYR, CADM1, CALCOCO1, CAPN7, CARD11, CARD14, CARD19, CARD8, CARD9, CASP10, CASP2, CASP8, CASP9, CBL, CBLC, CBX3, CCDC6, CCDC88C, CCNG1, CD2AP, CD3E,
CDC25C, CDC5L, CDH1, CEBPA, CEP250, CEP68, CFLAR, CFTR, CHAF1A, CHD8, CHMP1A, CHMP1B, CHMP2A, CHMP2B, CIT, CITED1, CITED2, CLCN3, CLEC3B, CNOT1, CNOT9, CNTLN, CNTNAP1, CNTROB, CPAP,
CRADD, CRB3, CRIM1, CRIPT, CRK, CRX, CSNK2B, CTBP1, CTNNBIP1, CTR9, CTTNBP2, CUL3, CXADR, CYBA, DAB2IP, DAG1, DAP, DAPK3, DAZAP2, DBNL, DDC, DDIT3, DDX20, DDX6, DENND1A,
DIXDC1, DLC1, DLG1, DLG3, DLG4, DLX5, DNAJA1, DNAJC6, DNM2, DOCK1, DOCK3, DOCK4, DPYSL3, DRD3, DRD4, DTNA, DTX1, DVL2, DYNLL1, E2F4, EBF1, EFS, EGR2, EHD2, EHMT1,
EHMT2, ELMO1, ELMO2, ELMO3, ENAH, ENKUR, ENTREP3, EPB41L2, EPB41L5, EPHA4, EPN3, EPS15, ERC1, ERCC1, ESPN, ESRRA, ESRRG, ETV6, EVL, EXOC4, EZR, F11R, FADD, FAF1, FOXA1,
FOXA2, FOXA3, FOXH1, FUT8, FZD1, FZD2, FZD3, FZD4, FZD7, FZD8, GABRR2, GABRR3, GATA1, GATA2, GATA3, GCKR, GIPC1, GJA1, GNAI3, GNG12, GNG5, GPX1, GRB2, GRIA1, GRID2,
GRIK2, GRIK5, GRIN2C, GSN, GUSB, HAX1, HDAC2, HEYL, HGS, HHEX, HIF1AN, HMGA2, HMGB2, HNRNPM, HOMER2, HOMER3, HOXA3, HOXB1, HOXC4, HPCAL4, HSP90AA1, HSP90AB1, HSPA5, HSPA8, ICA1,
ICA1L, ID3, IGBP1, IGSF5, IKBKG, IL1B, ILK, INPP5A, INPP5D, INPP5J, INPPL1, INSR, IRS1, IRS2, IST1, ITGA3, ITGB1, ITGB1BP2, JAK2, JUN, KAT14, KCNH2, KCNJ4, KCNJ9, KCTD13,
KHDRBS1, KHDRBS2, KHDRBS3, KIDINS220, KIF14, KIF20B, KLHL17, KPNB1, KRAS, L3MBTL1, LAMP1, LAMP2, LANCL1, LAT2, LAX1, LBR, LCK, LDB1, LDB2, LEF1, LILRB1, LIN7A, LIN7B, LIN7C, LITAF,
LLGL2, LNX1, LNX2, LPAR1, LPAR2, LRP2, LRRFIP2, LUC7L, LYN, MAP2K2, MAPK15, MAPT, MAVS, MBD2, MCL1, MDC1, MECP2, MED1, MED12, MEF2C, MEOX1, MICAL1, MITD1, MLF1, MPP2,
MPP3, MPP7, MRPL17, MRPS31, MRTFA, MS4A2, MTOR, MUC17, MVB12A, MYB, MYD88, MYH9, MYO1D, MYO7A, MYPN, NCF1, NCK1, NCKIPSD, NDE1, NDFIP1, NDFIP2, NEDD4, NEFL, NFE2, NFE2L2,
NHERF1, NIPBL, NKD1, NKX3-1, NLGN1, NLK, NLRP1, NLRP2, NOD1, NOD2, NOXA1, NPHS1, NR0B1, NR0B2, NRL, NSF, NUP62, OAZ3, OCLN, ODF1, OLIG2, OPRM1, OSBP, OSTF1, PAG1,
PAK3, PALS1, PALS2, PAWR, PAX2, PAX3, PAX6, PDCD6IP, PDE2A, PDE4D, PDZK1, PHRF1, PIAS1, PICK1, PINK1, PKD1, PKD2, PLAUR, PLEKHA1, PLG, PLSCR1, PLSCR3, PLSCR4, PLXNB3, PLXND1,
PMEPA1, POLR2J, POU2F2, POU3F3, PPARA, PPARGC1B, PPP3R1, PRKCI, PRKCZ, PRKN, PROX1, PRRX1, PSEN1, PTEN, PTK2, PTPN11, PTPN12, PTPN22, PTPN6, PTTG1, PTTG2, PXN, PYCARD, QKI, RAB27A,
RAB27B, RAB6A, RAB8B, RACK1, RAD9A, RAN, RAP2B, RAPGEF1, RAPGEF2, RARA, RELA, REPS1, RFC1, RGS6, RHOQ, RIPK1, RIPK2, RNF2, ROBO1, RPH3AL, RUNX2, SAMD11, SCAF1, SCAMP1, SCNN1A,
SCNN1B, SCNN1G, SDC2, SENP2, SFN, SGIP1, SH2D2A, SH3BGR, SH3BGRL, SH3BGRL2, SH3BP1, SH3BP2, SH3BP5, SH3KBP1, SH3PXD2B, SHANK1, SHANK2, SHANK3, SHC4, SHCBP1, SHROOM2, SIRPA, SIRT1, SIT1, SKAP1,
SKI, SLC22A12, SLC22A4, SLC22A5, SLC26A6, SLC34A1, SLC34A2, SLC9A3, SNCA, SNTA1, SNTB1, SNTG2, SOCS7, SON, SORBS2, SOS1, SP1, SP100, SQSTM1, SRC, SRR, SRRM2, SRSF1, SRSF10, SRSF12,
SRSF5, SSTR2, SSX2IP, ST13, STAMBP, STK11, STMN3, STRN, STRN3, STRN4, STUB1, STX18, STX1A, STX1B, STXBP1, SYNGAP1, SYNGR3, SYP, TACC1, TACC2, TACC3, TADA3, TAF9, TAMALIN, TBC1D10A,
TBL1X, TCAP, TCEAL9, TCF7L2, TDG, TFDP1, TFDP2, TGFBR3, TGM2, TH, THAP7, THRA, TJP1, TJP2, TLN1, TNFAIP1, TNK2, TNNI3, TOM1L1, TP53BP2, TP63, TRADD, TRAF4, TRIM11, TRIM16,
TRIM28, TRPV4, TUBA1A, TUBB, TWIST1, TWIST2, U2AF2, UBE2I, UBQLN1, USHBP1, USP47, USP8, UTF1, UVRAG, VAPA, VAPB, VASP, VCP, VPS4A, WAS, WBP1, WBP11, WBP2NL, WIPF3, WIZ,
WNT1, WNT3, WNT3A, WNT5A, WT1, XPA, XPO1, YWHAB, YWHAE, YWHAG, YWHAH, YWHAQ, YWHAZ, ZBTB16, ZNF106, ZNF384, ZNF521, ZXDA, ZXDC

Set: protein domain specific binding
Interacting selectively and non-covalently with a specific domain of a protein. (Gene Ontology, GO_0019904)
Link: http://amigo.geneontology.org/amigo/term/GO:0019904
